RPL18P11 (Homo sapiens): relations recorded in curated interaction databases

RPL18P11 interacts with TRIM25 (BioGRID) [PMID 29117863].